GO term: guanine catabolic process
Species: Mus musculus
Database: Gene Ontology annotations
Description: The chemical reactions and pathways resulting in the breakdown of guanine, 2-amino-6-hydroxypurine, a purine that is one of the five main bases found in nucleic acids and a component of a number of phosphorylated guanosine derivatives whose metabolic or regulatory functions are important.
Identifier: GO:0006147
Synonyms: guanine breakdown; guanine catabolism; guanine degradation
Parent terms: is a purine nucleobase catabolic process; is a guanine metabolic process
Aspect: biological process
Evidence codes: IBA biological aspect of ancestor; IDA direct assay; IEA electronic annotation; ISO sequence orthology

Genes annotated directly (5):
- Gda (guanine deaminase): involved in, IDA PMID:8064675; IEA; IBA
- Uox (urate oxidase): involved in, IDA PMID:16462750
- Urad (ureidoimidazoline (2-oxo-4-hydroxy-4-carboxy-5) decarboxylase): involved in, IDA PMID:16462750
- Urah (urate (5-hydroxyiso-) hydrolase): involved in, IDA PMID:16462750
- Xdh (xanthine dehydrogenase): involved in, IDA PMID:1590774; IEA; ISO PMID:3443108
